Organism: Homo sapiens
Source: Harmonizome dataset GeneRIF Biological Term Annotations
Set type: biological term
Association: gene-biological term associations from literature-supported statements describing functions of genes
Measurement: association by literature curation

Genes (60):
A2M, ACTG1, ADM, AGER, AGT, APCS, APOA1, APOC2, APOE, APP, B2M, CALR, CCL2, CCND1, CD14, CDSN, CLU, DDR1, DMBT1, EPO, FGA, FURIN, GAL, GSN, HAMP,
HGF, HLA-DRB1, HSPB8, IAPP, ICAM3, IL31RA, LECT2, LGALS7, LOC643387, LYZ, MAG, MAPT, MAZ, MBL2, MEFV, MME, MMP3, NFKB1, NPHS1, OSMR, PTGS2, SAA1, SAA2, SAA4, SEMG1,
SERPINE1, SNCA, TACSTD2, TGFB1, TGFBI, TLR2, TLR4, TNF, TNFRSF1A, TTR

Set: amyloidosis
An acquired metabolic disease that involves abnormal deposited of amyloid proteins in organs and/or tissues. (Human Disease Ontology, DOID_9120)
